HSP90AA2P (Homo sapiens): relations recorded in curated interaction databases

HSP90AA2P interacts with CAND1 (IntAct) [PMID 21145461]; COPS5 (IntAct) [PMID 21145461]; COPS6 (IntAct) [PMID 21145461]; CUL1 (IntAct) [PMID 21145461]; CUL2 (IntAct) [PMID 21145461]; CUL3 (IntAct) [PMID 21145461]; CUL4B (IntAct) [PMID 21145461]; CUL5 (IntAct) [PMID 21145461]; DLD (IntAct) [PMID 29128334]; GABARAP (IntAct) [PMID 20562859]; GABARAPL1 (IntAct) [PMID 20562859]; GABARAPL2 (IntAct) [PMID 20562859]; JUN (IntAct) [PMID 25609649]; NEDD8 (IntAct) [PMID 21145461]; SLC16A11 (IntAct) [PMID 28666119]; SRPK2 (IntAct) [PMID 32707033]; TRIM25 (BioGRID) [PMID 29117863]; ZC3HAV1 (IntAct) [PMID 24981860].